Gene list: CREB1
Organism: Homo sapiens
Source: Harmonizome dataset ChEA Transcription Factor Targets (part 1 of 2)
Set type: transcription factor
Association: target gene-transcription factor associations from low-throughput or high-throughput transcription factor functional studies
Measurement: association by data aggregation
cAMP responsive element binding protein 1. This gene encodes a transcription factor that is a member of the leucine zipper family of DNA binding proteins. This protein binds as a homodimer to the cAMP-responsive element, an octameric palindrome. The protein is phosphorylated by several protein kinases, and induces transcription of genes in response to hormonal stimulation of the cAMP pathway. Alternate splicing of this gene results in two transcript variants encoding different isoforms. [provided by RefSeq, Jul 2008] (NCBI Entrez Gene Database, 1385)
Link: http://www.ncbi.nlm.nih.gov/gene/1385

Genes (4347):
AAAS, AACS, AAMP, AARS1, AARS2, AASDH, AASDHPPT, AASS, AATF, ABCB11, ABCB4, ABCB6, ABCB8, ABCB9, ABCC5, ABCE1, ABCF1, ABCF2, ABCF3, ABCG1, ABCG2, ABHD1, ABHD12, ABHD16A, ABHD17A,
ABHD2, ABHD5, ABHD8, ABI2, ABLIM1, ABLIM2, ABR, ABT1, ABTB1, ABTB2, ACACA, ACACB, ACAD8, ACAD9, ACAP2, ACBD3, ACBD4, ACIN1, ACKR4, ACLY, ACO2, ACOX3, ACP2, ACSS1, ACSS2,
ACTB, ACTG1, ACTL6A, ACTN1, ACTR1A, ACTR1B, ACTR3, ACTR3B, ACTR5, ACTR6, ACVR1B, ACVRL1, ADAM11, ADAMTS1, ADAMTS17, ADAMTS2, ADAMTS20, ADAMTS3, ADAMTS5, ADAR, ADAT1, ADCK2, ADCK5, ADD1, ADGRB2,
ADGRB3, ADGRF3, ADGRL2, ADIPOR1, ADISSP, ADK, ADNP, ADNP2, ADO, ADPGK, ADPRM, ADRA1D, ADRM1, AFAP1, AFAP1L2, AFF4, AFG3L1P, AFTPH, AGAP1, AGAP3, AGBL5, AGFG2, AGGF1, AGO2, AGPAT4,
AGTPBP1, AHCY, AHCYL1, AHCYL2, AHI1, AHNAK, AHSA1, AHSA2P, AIMP1, AIMP2, AIP, AIRIM, AK2, AKAP1, AKAP11, AKAP8, AKAP8L, AKAP9, AKIRIN1, AKR1B1, AKT1S1, AKT2, AKTIP, ALAD, ALCAM,
ALDH16A1, ALDH18A1, ALDH3A1, ALDH3A2, ALDH6A1, ALG10B, ALG12, ALG14, ALK, ALKBH3, ALKBH5, ALS2, ALYREF, AMACR, AMBRA1, AMD1, AMD1P2, AMDHD2, AMIGO1, AMMECR1L, AMN1, AMOTL2, ANAPC10, ANAPC11, ANAPC13,
ANAPC2, ANAPC4, ANKFN1, ANKHD1, ANKRA2, ANKRD11, ANKRD13B, ANKRD13C, ANKRD17, ANKRD27, ANKRD33B, ANKRD34A, ANKRD36, ANKRD40, ANKRD54, ANKRD9, ANKS1A, ANKZF1, ANO1, ANO2, ANO6, ANP32A, ANP32E, ANXA6, AOPEP,
AP1G1, AP1M1, AP2A1, AP2B1, AP2M1, AP2S1, AP3M1, AP4B1, AP5B1, AP5S1, AP5Z1, APBB3, APEX1, APH1A, APLF, APLP2, APMAP, APOA1, APOB, APOOL, APPBP2, APTX, AQP5, ARAF, ARAP1,
ARB2A, AREL1, ARF1, ARF3, ARF4, ARF6, ARFGAP1, ARFGAP2, ARFGAP3, ARFGEF1, ARFGEF2, ARFIP1, ARFIP2, ARG2, ARHGAP1, ARHGAP11A, ARHGAP19, ARHGAP21, ARHGAP26, ARHGAP28, ARHGAP35, ARHGAP39, ARHGAP8, ARHGDIA, ARHGEF17,
ARHGEF7, ARHGEF9, ARID3B, ARID4A, ARID5A, ARIH1, ARIH2, ARL1, ARL13B, ARL16, ARL2, ARL4A, ARL4C, ARL4D, ARL5B, ARMC8, ARMCX3, ARMH3, ARPC4, ARPP19, ARRDC1, ARRDC4, ASAH1, ASAP1, ASB1,
ASB7, ASCC3, ASCL1, ASF1B, ASIC2, ASPH, ASPHD1, ASPHD2, ASPM, ASTL, ASXL1, ATAD1, ATAD2, ATAD2B, ATAT1, ATCAY, ATE1, ATF1, ATF2, ATF3, ATF4, ATF6, ATF6B, ATF7, ATG101,
ATG12, ATG13, ATG16L1, ATG16L2, ATG2A, ATG2B, ATG3, ATG4A, ATG5, ATG7, ATG9B, ATL2, ATL3, ATM, ATOSB, ATP1A1, ATP1B2, ATP2A3, ATP2B1, ATP2B2, ATP5F1B, ATP5F1D, ATP5MC1, ATP5MC2, ATP5PD,
ATP5PO, ATP6AP2, ATP6V0A1, ATP6V0B, ATP6V0C, ATP6V1A, ATP6V1C1, ATP6V1E1, ATP6V1E2, ATP8A2, ATP9B, ATPAF2, ATRAID, ATRIP, ATRN, ATRNL1, ATRX, ATXN1L, ATXN2L, ATXN7L1, ATXN7L2, ATXN7L3, AUP1, AURKA, AVPI1,
AXIN1, AXIN2, AZI2, AZIN1, B2M, B3GALNT2, B3GAT2, B3GNT1, B3GNT2, B3GNT9, B4GALNT2, B4GALNT4, B4GALT3, B4GALT7, BABAM2, BACC1, BACH2, BAD, BAG6, BAHCC1, BAIAP2L1, BANP, BAP1, BAZ1B, BBC3,
BBIP1, BBS5, BBS9, BBX, BCAS2, BCAS3, BCAT2, BCKDHB, BCL10, BCL2, BCL2L1, BCL2L11, BCL2L13, BCL2L2, BCL6, BCL6B, BCO1, BCR, BCS1L, BDH1, BDNF, BDP1, BECN1, BEGAIN, BET1,
BICD2, BICDL1, BIN1, BIN3, BIRC5, BIRC6, BLOC1S4, BLOC1S5, BLOC1S6, BLTP1, BLVRA, BMAL1, BMF, BMP2K, BMP7, BNIP3L, BOD1, BOD1L1, BOK, BOLA3, BOP1, BORCS6, BORCS7, BRAF, BRCA1,
BRCA2, BRD1, BRD10, BRD2, BRD3, BRF1, BRF2, BRIX1, BRMS1, BRMS1L, BRPF1, BSG, BTAF1, BTBD3, BTBD9, BTF3, BTG1, BTG2, BTRC, BUB1B, BUB3, BUD23, BYSL, BZW1, C10orf90,
C11orf24, C11orf58, C12orf57, C16orf46, C17orf100, C18orf32, C19orf12, C19orf44, C1D, C1GALT1, C1orf35, C1orf74, C20orf173, C20orf96, C22orf23, C2CD3, C2orf42, C3, C4orf33, C4orf46, C4orf51, C5orf15, C5orf22, C5orf34, C6orf120,
C6orf62, C8orf76, C9, C9orf43, C9orf50, C9orf72, C9orf78, C9orf85, CAAP1, CABYR, CACNA1A, CACNA1I, CACNA1S, CACNB3, CACNG2, CACNG3, CACNG7, CACYBP, CAD, CADM3, CADPS2, CALCOCO1, CALM1, CALM2, CALM3,
CALR, CALU, CAMK2D, CAMK2N2, CAMKK1, CAMLG, CAMSAP1, CAMTA1, CAMTA2, CAND1, CANT1, CANX, CAP1, CAPG, CARD10, CARM1, CARNMT1, CASC3, CASP2, CASP3, CASP8AP2, CASS4, CASTOR2, CASZ1, CATSPER2,
CBFA2T2, CBL, CBLB, CBLL1, CBR4, CBX4, CBX5, CBX8, CCAR2, CCDC124, CCDC134, CCDC137, CCDC138, CCDC159, CCDC167, CCDC174, CCDC184, CCDC25, CCDC28A, CCDC3, CCDC32, CCDC34, CCDC47, CCDC59, CCDC81,
CCDC85B, CCDC85C, CCDC86, CCDC88A, CCDC9, CCDC90B, CCDC92, CCDC93, CCDC9B, CCIN, CCM2, CCN1, CCN2, CCNA2, CCNC, CCND3, CCNE1, CCNF, CCNG1, CCNG2, CCNH, CCNI, CCNJ, CCNK, CCNL1,
CCNL2, CCNT1, CCNT2, CCNYL1, CCP110, CCPG1, CCR10, CCT2, CCT3, CCT4, CCT6A, CCT6B, CCT7, CCT8L1P, CD164, CD180, CD2AP, CD2BP2, CD300LD, CD46, CD55, CD74, CDADC1, CDC14B, CDC23,
CDC25A, CDC27, CDC34, CDC37, CDC37L1, CDC42, CDC42EP1, CDC42EP4, CDC45, CDC50A, CDC5L, CDC6, CDCA2, CDCA4, CDCA5, CDCA8, CDH10, CDH13, CDH15, CDH22, CDH23, CDH4, CDIP1, CDIPT, CDK10,
CDK11B, CDK12, CDK13, CDK18, CDK19, CDK2, CDK2AP2, CDK3, CDK4, CDK5, CDK5R2, CDK5RAP3, CDK8, CDKAL1, CDKL2, CDKN1A, CDKN3, CDNF, CDPF1, CDR2, CDV3, CEBPB, CEBPG, CEBPZ, CELF3,
CELF4, CELF6, CELSR3, CEMIP2, CENPA, CENPE, CENPK, CENPM, CENPN, CENPO, CENPQ, CENPW, CEP120, CEP128, CEP131, CEP135, CEP164, CEP41, CEP55, CEP57, CEP57L1, CEP72, CEP78, CEP95, CEPT1,
CERK, CERS6, CERT1, CES5A, CFAP20, CFAP206, CFAP210, CFAP298, CFAP68, CFDP1, CFL1, CGGBP1, CH25H, CHAC1, CHCHD1, CHCHD3, CHCHD6, CHCT1, CHD1, CHD2, CHD6, CHD8, CHEK1, CHERP, CHGA,
CHGB, CHID1, CHKA, CHKB, CHKB-CPT1B, CHLSN, CHMP1B, CHMP2A, CHMP4A, CHMP4B, CHMP5, CHMP7, CHP1, CHPF, CHRAC1, CHRM4, CHST12, CHUK, CIAO1, CIAO2A, CIAPIN1, CIART, CIB4, CIC, CINP,
CIRBP, CIROZ, CIRSR, CISD2, CIT, CITED2, CKAP2L, CKAP5, CKB, CKS1B, CKS2, CLASP1, CLASP2, CLBA1, CLCF1, CLCN3, CLCN4, CLCNKA, CLCNKB, CLDN18, CLDND1, CLEC16A, CLIC6, CLIP1, CLK1,
CLK3, CLK4, CLN8, CLPB, CLPTM1L, CLSTN3, CLTB, CLTC, CLTRN, CLUH, CMC2, CMIP, CMSS1, CMTM3, CMTM6, CMTR1, CMTR2, CNBP, CNFN, CNGA3, CNKSR3, CNN1, CNNM1, CNNM2, CNNM3,
CNOT1, CNOT10, CNOT3, CNOT4, CNOT6, CNOT7, CNOT9, CNPY3, CNTN4, CNTNAP2, CNTNAP5, CNTROB, COA5, COA7, COBL, COG1, COG5, COL13A1, COL15A1, COL16A1, COL17A1, COL1A1, COL5A1, COL9A3, COPB1,
COPB2, COPG2, COPS3, COPS5, COPS7A, COPS7B, COPS8, COPZ1, COQ10B, COQ2, COQ5, COQ7, COQ8A, CORO1C, CORO2A, CORO6, CORO7, COX10, COX14, COX18, COX5A, COX6A1, COX7A2L, COX8A, CPD,
CPE, CPEB3, CPEB4, CPN2, CPNE1, CPNE4, CPNE8, CPQ, CPSF1, CPSF6, CPSF7, CPT1A, CPZ, CR2, CRACDL, CREB1, CREB3L1, CREB3L2, CREBRF, CREBZF, CRELD1, CREM, CRHR1, CRHR2, CRK,
CRKL, CRLF2, CRMP1, CROCC, CROT, CRTAC1, CRTC2, CRY1, CRY2, CRYBB1, CRYZL1, CSDC2, CSDE1, CSE1L, CSF2RA, CSNK1A1, CSNK1D, CSNK1E, CSNK1G2, CSNK2A1, CSPP1, CSRNP1, CSRNP2, CSRP1, CSTF1,
CSTF2T, CSTF3, CTBP1, CTBP2, CTC1, CTCF, CTCFL, CTDNEP1, CTDP1, CTDSP2, CTF1, CTIF, CTNND1, CTNND2, CTNS, CTSL, CTSZ, CTTNBP2NL, CTU2, CUEDC1, CUEDC2, CUTA, CUX2, CWC25, CWF19L1,
CXCL11, CXCL5, CXXC1, CYB561D1, CYB561D2, CYB5D2, CYB5R3, CYB5R4, CYP26A1, CYP51A1, CYRIA, CYRIB, CYSLTR2, CYTH1, CYTH2, CYTH3, D2HGDH, DACT3, DAD1, DALRD3, DAP, DAPK3, DARS2, DAXX, DAZAP2,
DBNL, DBP, DBT, DCAF1, DCAF11, DCAF15, DCAF6, DCAF7, DCAF8, DCAKD, DCK, DCLK1, DCLRE1B, DCP1A, DCPS, DCTN2, DCTN3, DCTN4, DCTPP1, DCUN1D3, DCUN1D4, DCUN1D5, DDA1, DDB1, DDC,
DDIT3, DDIT4, DDX10, DDX17, DDX19B, DDX21, DDX23, DDX27, DDX28, DDX31, DDX41, DDX42, DDX49, DDX5, DDX50, DDX52, DDX54, DDX56, DDX59, DEDD2, DEF6, DEF8, DENND10, DENND3, DENND4A,
DENND4B, DENND6B, DEPDC1, DERL1, DERL2, DERL3, DESI1, DGAT1, DGAT2, DGCR6, DGUOK, DHDDS, DHPS, DHRS1, DHRS7B, DHX30, DHX33, DHX36, DHX38, DHX40, DHX8, DIABLO, DIAPH1, DIAPH3, DIDO1,
DIMT1, DIP2B, DIPK2A, DIS3, DLD, DLEC1, DLG4, DLGAP2, DLGAP3, DLGAP4, DLX2, DLX6, DMTF1, DNAAF19, DNAAF2, DNAH2, DNAH8, DNAI2, DNAI3, DNAI4, DNAJA1, DNAJA3, DNAJA4, DNAJB1, DNAJB11,
DNAJB12, DNAJB2, DNAJB4, DNAJB5, DNAJB6, DNAJB9, DNAJC13, DNAJC27, DNAJC9, DNAL4, DNM2, DNM3, DNMBP, DNPEP, DNTTIP1, DOC2B, DOCK4, DOCK5, DOCK8, DOK1, DOK7, DOLPP1, DOP1A, DPH3, DPH6,
DPM1, DPP3, DPYSL5, DQX1, DRC10, DRC3, DRC5, DRD2, DRG2, DROSHA, DSCAML1, DSN1, DSTYK, DTD1, DTL, DTX4, DTYMK, DUS1L, DUS4L, DUSP1, DUSP14, DUSP23, DUSP3, DUSP4, DUSP5,
DUSP6, DUSP7, DUSP8, DVL1, DVL2, DXO, DYNC1I2, DYNLRB1, DYNLT2, DYNLT2B, DYRK1A, DYRK1B, DYRK3, DZANK1, E2F1, E2F3, E4F1, EAF2, EBAG9, EBF1, EBF3, ECD, ECEL1, EDC3, EDEM3,
EEF1A1, EEF1A2, EEF1D, EEF1G, EEF2, EFCAB14, EFCAB6, EFL1, EFNB2, EFR3A, EFTUD2, EGF, EGLN3, EGR1, EGR3, EHBP1L1, EHD1, EHD4, EHF, EID1, EIF1, EIF2A, EIF2AK1, EIF2AK3, EIF2AK4,
EIF2B1, EIF2B2, EIF2B4, EIF2S2, EIF2S3, EIF3A, EIF3B, EIF3D, EIF3I, EIF3K, EIF4A1, EIF4A2, EIF4A3, EIF4B, EIF4E, EIF4EBP2, EIF4ENIF1, EIF4G2, EIF5, EIF5A, EIF6, EIPR1, ELAVL2, ELF2, ELFN1,
ELFN2, ELK1, ELK4, ELL, ELL2, ELMO2, ELMOD2, ELOA, ELOC, ELOVL5, ELP2, ELP5, EMC10, EMC2, EMC4, EMC7, EMD, EMG1, EML6, EMP3, EMSY, EN1, ENDOV, ENHO, ENPP5,
ENSA, ENTPD6, ENTREP3, ENY2, EPB41, EPB41L2, EPHA2, EPHA4, EPHA8, EPHB3, EPM2AIP1, EPN1, EPOP, EPPK1, EPRS1, EPS15, ERAL1, ERCC1, ERCC5, ERCC6, EREG, ERF, ERG28, ERGIC1, ERGIC2,
ERI1, ERI3, ERICH1, ERLIN2, ERO1B, ERP44, ERRFI1, ESCO1, ESPL1, ESPN, ESRP1, ESRRA, ESS2, ESYT1, ESYT2, ETF1, ETFRF1, ETNK1, ETNK2, ETV3, ETV5, EVI5, EVI5L, EVPL, EXD2,
EXO1, EXOC2, EXOC4, EXOC5, EXOC6B, EXOSC7, EXOSC9, EXT1, EZR, FADD, FADS1, FADS2, FAF1, FAF2, FAH, FAHD1, FAHD2A, FAM111A, FAM114A2, FAM117A, FAM131A, FAM135A, FAM135B, FAM168A, FAM174A,
FAM184B, FAM185A, FAM216A, FAM216B, FAM220A, FAM221B, FAM53A, FAM53C, FAM76A, FAM76B, FAM78B, FAM91A1, FANCD2, FAR1, FARSA, FARSB, FASN, FASTK, FASTKD2, FASTKD4, FAU, FBF1, FBH1, FBL, FBLL1,
FBRS, FBXL18, FBXL19, FBXL20, FBXL6, FBXL7, FBXO11, FBXO16, FBXO24, FBXO3, FBXO32, FBXO33, FBXO34, FBXO36, FBXO38, FBXO4, FBXO42, FBXO47, FBXO48, FBXO8, FBXO9, FBXW11, FBXW2, FBXW7, FBXW9,
FCF1, FCGRT, FCHSD1, FCHSD2, FDFT1, FDPS, FDX2, FDXACB1, FDXR, FEM1A, FEM1B, FER, FERMT2, FFAR2, FGF7, FGFR3, FHIP1B, FHIT, FICD, FILIP1L, FIS1, FIZ1, FKBP11, FKBP2, FKBP7,
FKBPL, FLAD1, FLNB, FLRT1, FLT4, FLVCR1, FMC1, FMN1, FMNL3, FN1, FNBP4, FNIP1, FNTB, FOS, FOSB, FOSL2, FOXC1, FOXD1, FOXJ2, FOXK2, FOXN3, FOXO1, FOXO3, FOXRED1, FPGT,
FRA10AC1, FRAT1, FRAT2, FRMD5, FRYL, FRZB, FSCN1, FTH1, FTO, FTSJ1, FTSJ3, FUBP3, FXR2, FYCO1, FYN, FZD2, FZD5, FZD7, G3BP1, G3BP2, GAA, GABARAP, GABARAPL2, GABPA, GABPB1,
GABPB2, GAK, GALE, GALK2, GALNT10, GALNT11, GALNT7, GALNT9, GALR3, GAN, GANAB, GAPDH, GAR1, GARNL3, GAS1, GATAD2A, GATC, GBF1, GCC1, GCDH, GCH1, GCLC, GCN1, GCNT1, GDAP2,
GDE1, GDF15, GDI1, GDI2, GDNF, GEM, GEMIN6, GET1, GFRA1, GGA1, GGNBP2, GGPS1, GHITM, GID4, GINS2, GIPC1, GIT1, GIT2, GK5, GLA, GLDC, GLE1, GLI2, GLI3, GLIS3,
GLO1, GLOD4, GLP1R, GLP2R, GLRA1, GLS, GLTP, GLYCTK, GMEB2, GMFB, GMNN, GMPPA, GMPPB, GMPR2, GNA11, GNA12, GNA14, GNAI2, GNAI3, GNB2, GNG7, GNGT2, GNL1, GNPDA1, GOLGA1,
GOLGA3, GOLGA5, GOLGA7, GOLGA7B, GOLIM4, GOLM2, GOLPH3, GOLPH3L, GOSR1, GOSR2, GOT1, GPALPP1, GPAM, GPANK1, GPAT2, GPATCH2L, GPBP1, GPCPD1, GPHN, GPR146, GPR155, GPR179, GPR3, GPR84, GPRC5C,
GPRC5D, GPS1, GPS2, GPSM3, GPX4, GRAMD1B, GRAMD2A, GRAMD4, GRB2, GRHL1, GRID2IP, GRK2, GRK6, GRN, GRPEL1, GRSF1, GRWD1, GSDMD, GSE1, GSK3A, GSK3B, GSPT1, GSTCD, GSTO2, GSTZ1,
GTF2A1, GTF2B, GTF2E1, GTF2E2, GTF2F1, GTF2F2, GTF2H1, GTF2H3, GTF2H4, GTF2H5, GTF2I, GTF3C1, GTF3C2, GTF3C4, GTPBP1, GTPBP10, GTPBP2, GTPBP3, GTPBP4, GTSE1, GUF1, GUK1, GXYLT1, H1-0, H2AC11,
H2AC15, H2AC17, H2AC18, H2AC25, H2AC7, H2AX, H2AZ2, H2BC11, H2BC15, H2BC17, H2BC6, H2BP2, H3-3B, H3C1, H3C10, H3C2, H3C3, H4C1, H4C11, H4C12, H4C14, H4C2, H4C6, H4C8, HABP4,
HACD2, HACL2, HADH, HAGH, HAND2, HAPSTR1, HARBI1, HAS2, HAT1, HAUS2, HAUS5, HAUS6, HBP1, HBS1L, HCFC1R1, HDAC11, HDAC4, HDAC5, HDAC6, HDAC7, HDDC3, HDGFL2, HDHD3, HDLBP, HECA,
HECTD2, HELQ, HEMK2, HERC2, HERPUD1, HERPUD2, HES1, HEXD, HEXIM1, HEXIM2, HGD, HGS, HIC1, HIC2, HID1, HIGD2A, HINFP, HINT3, HIP1, HIPK1, HIRIP3, HJURP, HK2, HLA-A, HLA-B,
HLA-DMA, HLA-DOA, HLA-DOB, HLA-DQA1, HLA-DQB1, HLA-DRB5, HLA-E, HLA-G, HLF, HLTF, HM13, HMBS, HMCES, HMG20A, HMGB1, HMGB2, HMGCR, HMGCS2, HMGN1, HMGN3, HMGXB3, HNRNPA0, HNRNPA1, HNRNPA2B1, HNRNPA3,
HNRNPAB, HNRNPC, HNRNPDL, HNRNPF, HNRNPH1, HNRNPH3, HNRNPK, HNRNPL, HNRNPM, HNRNPR, HNRNPU, HNRNPUL1, HNRNPUL2, HOMER1, HOMEZ, HOOK2, HOXB13, HOXB4, HOXB9, HOXC10, HOXC8, HPS1, HPS5, HPS6, HPSE2,
HRAS, HRH3, HRK, HROB, HS1BP3, HS3ST1, HS3ST3B1, HSD11B2, HSD17B12, HSD17B7, HSP90AB1, HSPA13, HSPA4, HSPA5, HSPA8, HSPB7, HSPBP1, HSPE1, HSPG2, HSPH1, HTATSF1, HTR5A, HTT, HUWE1, HYAL2,
HYAL3, HYOU1, IARS1, IBA57, ICA1, ICE2, ID1, ID2, ID3, IDH3A, IDH3B, IDH3G, IDI1, IDNK, IER2, IER5L, IFFO2, IFNGR1, IFRD1, IFRD2, IFT122, IFT140, IFT172, IFT20, IFT27,
IFT38, IFT43, IFT46, IFT52, IFT57, IGBP1, IGFBP6, IGHMBP2, IGSF23, IGSF9B, IK, IKBKB, IL15RA, ILF3, ILRUN, IMMT, IMPA2, IMPDH1, INAVA, INCENP, ING1, ING2, ING3, ING4, ING5,
INO80, INPP4A, INPP5A, INSIG1, INTS3, INTS5, INTS6, INTS9, INVS, IP6K1, IPO11, IPO7, IPO9, IPPK, IQGAP2, IQSEC1, IQSEC3, IRAK1BP1, IRF1, IRF2BP1, IRF2BP2, IRF2BPL, IRGQ, IRX5, ISCA1,
ISCU, ISL1, ISL2, ISOC2, IST1, ISY1, ITFG2, ITGA2B, ITGB3, ITLN1, ITM2C, ITPK1, ITPKC, ITPRIP, ITSN1, IVNS1ABP, IWS1, IZUMO1, IZUMO4, JADE2, JAK1, JARID2, JAZF1, JMJD1C, JMJD6,
JMY, JOSD1, JOSD2, JTB, JUN, JUNB, JUND, JUP, KANK1, KANSL1, KANSL2, KANSL3, KAT5, KAT6B, KAT7, KAT8, KATNA1, KATNB1, KATNIP, KCNAB2, KCNAB3, KCNC3, KCNE1, KCNH8, KCNIP4,
KCNK18, KCNK3, KCNN3, KCNQ2, KCNQ5, KCNRG, KCP, KCTD11, KCTD20, KCTD7, KDELR1, KDELR2, KDELR3, KDM2A, KDM2B, KDM3A, KDM4A, KDM4B, KDM4D, KDM5A, KDM5B, KDM6A, KDM6B, KDSR, KHDC4,
KHK, KHSRP, KIAA0513, KIAA0930, KIAA1143, KICS2, KIF11, KIF15, KIF17, KIF18A, KIF1B, KIF20A, KIF21B, KIF26B, KIF2C, KIF3C, KIF5C, KIF7, KIFC1, KIRREL1, KL, KLC1, KLC2, KLF10, KLF13,
KLF2, KLF4, KLF5, KLF6, KLF7, KLF9, KLHDC10, KLHDC2, KLHDC3, KLHDC4, KLHL11, KLHL12, KLHL15, KLHL18, KLHL25, KLHL26, KLHL7, KMT2A, KMT2B, KMT2C, KMT2E, KMT5A, KMT5B, KMT5C, KNL1,
KNOP1, KNTC1, KPNA2, KPNA3, KPNB1, KPTN, KREMEN1, KRR1, KRT14, KRT15, KRT75, KRT77, KRT86, KRTCAP2, KSR1, KSR2, KTN1, KXD1, KYAT1, L1CAM, L2HGDH, L3MBTL2, LAMA3, LAMTOR1, LAMTOR2,
LAMTOR5, LANCL1, LANCL2, LAP3, LAPTM4A, LAPTM4B, LARP4, LARP4B, LARP7, LARS1, LARS2, LAYN, LCLAT1, LCMT1, LCMT2, LCORL, LCT, LDAH, LDHA, LEKR1, LEMD3, LENG8, LENG9, LEPROT, LETM2,
LFNG, LGALS1, LGALS9, LGMN, LGR5, LGTN, LHFPL4, LHFPL5, LHX1, LHX2, LHX3, LIAS, LIG3, LIMA1, LIMK1, LIN28A, LIN52, LIN7A, LIN7C, LIPA, LIPC, LIPE, LIPN, LIX1, LKAAEAR1,
LLGL2, LMAN2, LMAN2L, LMBR1, LMBR1L, LMBRD1, LMF1, LMNA, LMO1, LMO4, LMTK1, LMTK2, LMX1B, LNPEP, LNX2, LOC101928991, LONP1, LOXL3, LPP, LRCH4, LRGUK, LRIF1, LRIG2, LRP11, LRP6,
LRPAP1, LRRC14, LRRC57, LRRC59, LRRC8A, LRRIQ3, LRRN1, LRTM2, LRTOMT, LSG1, LSM11, LSM12, LSM2, LSM3, LTA4H, LTBP1, LTBP3, LTC4S, LTN1, LUC7L, LYAR, LYRM7, LYST, LZTS2, M6PR,
MACO1, MACROD2, MACROH2A1, MAD1L1, MADD, MAEA, MAF, MAF1, MAFF, MAFK, MAGI3, MAGOH, MAGOHB, MALAT1, MALSU1, MAML1, MAML3, MAMSTR, MAN1B1, MAN2B2, MANBA, MANEAL, MANF, MAP1A, MAP1LC3A,
MAP1LC3B, MAP2K1, MAP2K3, MAP2K4, MAP3K10, MAP3K11, MAP3K13, MAP3K14, MAP3K3, MAP3K7, MAP3K9, MAP4, MAP9, MAPK1, MAPK11, MAPK13, MAPK6, MAPK7, MAPK8, MAPK8IP1, MAPK8IP2, MAPKAPK2, MAPKAPK5, MAPRE1, MAPRE2,
MAPRE3, MARCHF11, MARCHF4, MARCHF6, MARCHF7, MARF1, MARK2, MARK3, MASTL, MAT2A, MATCAP1, MATCAP2, MATR3, MAX, MAZ, MBD1, MBD4, MBD6, MBIP, MBNL2, MCCC2, MCM3AP, MCM4, MCM5, MCM6,
MCM7, MCM8, MCM9, MCOLN2, MCRS1, MCTS1, MCTS2, MCU, MDC1, MDGA1, MDH1, MDH1B, MDH2, MDM4, MDN1, ME2, MECOM, MECR, MED11, MED13L, MED20, MED21, MED23, MED24, MED27,
MED30, MED31, MED6, MED9, MEF2A, MEF2D, MEGF8, MEIS1, MELTF, MEN1, MEPCE, METTL1, METTL14, METTL17, METTL23, METTL2A, MEX3A, MEX3B, MEX3C, MFN2, MGA, MGME1, MGRN1, MIB2, MICALL1,
MID1, MIDEAS, MIDN, MIEF1, MIEN1, MIF, MIGA2, MIMS1, MIMS2, MINK1, MKKS, MKLN1, MLEC, MLF1, MLF2, MLLT1, MLLT11, MLST8, MLXIP, MMAB, MMACHC, MMD, MMGT1, MMP14, MMP9,
MMS19, MMUT, MNT, MOAP1, MOB2, MOCS3, MOG, MOGAT1, MON1B, MON2, MORC2, MORF4L1, MORF4L2, MORN1, MORN4, MOV10L1, MPC1, MPG, MPHOSPH6, MPHOSPH9, MPPED1, MPPED2, MPV17, MPZL3, MRE11,
MRGPRF, MRM1, MRM3, MRPL10, MRPL12, MRPL14, MRPL16, MRPL18, MRPL2, MRPL21, MRPL24, MRPL28, MRPL34, MRPL37, MRPL4, MRPL41, MRPL46, MRPL47, MRPL48, MRPL49, MRPL50, MRPL51, MRPL55, MRPS12, MRPS14,
MRPS15, MRPS17, MRPS18B, MRPS18C, MRPS21, MRPS23, MRPS27, MRPS28, MRPS30, MRPS33, MRTFA, MSANTD1, MSANTD4, MSH2, MSH5, MSI2, MSMO1, MSRB3, MTERF1, MTF1, MTF2, MTHFD1, MTHFD1L, MTHFD2, MTHFD2L
